Organism: Macaca mulatta
Source: Gene Ontology annotations
Aspect: cellular component
Evidence codes: IBA biological aspect of ancestor; IEA electronic annotation; ISS sequence or structural similarity

Genes annotated directly (1):
- ND4L (NADH dehydrogenase subunit 4L): part of, IBA; IEA; ISS

Genes annotated directly: part of, IBA; IEA (23):
- A0A1D5RE69
- A0A1D5RG69
- A0A5F7Z7D4
- ND2 (NADH dehydrogenase subunit 2)
- ND3 (NADH dehydrogenase subunit 3)
- ND4 (NADH dehydrogenase subunit 4)
- ND5 (NADH dehydrogenase subunit 5)
- NDUFA1 (NADH:ubiquinone oxidoreductase subunit A1)
- NDUFA12 (NADH:ubiquinone oxidoreductase subunit A12)
- NDUFA5 (NADH:ubiquinone oxidoreductase subunit A5)
- NDUFA6 (NADH:ubiquinone oxidoreductase subunit A6)
- NDUFA8 (NADH:ubiquinone oxidoreductase subunit A8)
- NDUFB11 (NADH:ubiquinone oxidoreductase subunit B11)
- NDUFB2 (NADH:ubiquinone oxidoreductase subunit B2)
- NDUFB3 (NADH:ubiquinone oxidoreductase subunit B3)
- NDUFB4 (NADH:ubiquinone oxidoreductase subunit B4)
- NDUFB5 (NADH:ubiquinone oxidoreductase subunit B5)
- NDUFB7 (NADH:ubiquinone oxidoreductase subunit B7)
- NDUFB9 (NADH:ubiquinone oxidoreductase subunit B9)
- NDUFS4 (NADH:ubiquinone oxidoreductase subunit S4)
- NDUFS7 (NADH:ubiquinone oxidoreductase core subunit S7)
- NDUFS8 (NADH:ubiquinone oxidoreductase core subunit S8)
- NDUFV1 (NADH:ubiquinone oxidoreductase core subunit V1)

Genes annotated directly: part of, IEA; IBA (12):
- NDUFA2 (NADH:ubiquinone oxidoreductase subunit A2)
- NDUFC2 (NADH:ubiquinone oxidoreductase subunit C2)
- NDUFS3 (NADH:ubiquinone oxidoreductase core subunit S3)
- NDUFS6 (NADH:ubiquinone oxidoreductase subunit S6)
- NDUFB8 (NADH:ubiquinone oxidoreductase subunit B8)
- NDUFS2 (NADH:ubiquinone oxidoreductase core subunit S2)
- NDUFV3 (NADH:ubiquinone oxidoreductase subunit V3)
- NDUFB10 (NADH:ubiquinone oxidoreductase subunit B10)
- NDUFS1 (NADH:ubiquinone oxidoreductase core subunit S1)
- NDUFV2 (NADH:ubiquinone oxidoreductase core subunit V2)
- NDUFA10 (NADH:ubiquinone oxidoreductase subunit A10)
- NDUFA11 (NADH:ubiquinone oxidoreductase subunit A11)

Genes annotated directly: part of, IBA (9):
A0A5F8AHP4 A0A5K1VQ37 F7EJW4 KCTD14 LOC114669847 LOC693506 LOC721639 ND1 NDUFB1

Genes annotated directly: part of, IEA (7):
- NDUFA13 (NADH:ubiquinone oxidoreductase subunit A13)
- NDUFA3 (NADH:ubiquinone oxidoreductase subunit A3)
- NDUFAB1 (NADH:ubiquinone oxidoreductase subunit AB1)
- NDUFAF2 (NADH:ubiquinone oxidoreductase complex assembly factor 2)
- NDUFC1 (NADH:ubiquinone oxidoreductase subunit C1)
- PRPF31 (pre-mRNA processing factor 31)
- YJEFN3 (YjeF N-terminal domain containing 3)

GO term: respiratory chain complex I
Respiratory chain complex I is an enzyme of the respiratory chain. It consists of several polypeptide chains and is L-shaped, with a horizontal arm lying in the membrane and a vertical arm that projects into the matrix. The electrons of NADH enter the chain at this complex.
Identifier: GO:0045271
Synonyms: NADH dehydrogenase (ubiquinone) complex; NADH dehydrogenase complex (ubiquinone); NADH-Q oxidoreductase complex
Parent terms: is a NADH dehydrogenase complex; is a respiratory chain complex; is a transmembrane transporter complex
